Organism: Xenopus tropicalis
Source: Alliance of Genome Resources disease annotations
Evidence codes: IEA electronic annotation

Associated genes (1):
- acvr2b (activin A receptor type 2B): implicated via orthology, IEA based on ACVR2B (Hsa)

Disease: visceral heterotaxy 4
A visceral heterotaxy that is has material basis in heterozygous mutation in the ACVR2B gene on chromosome 3p22.
Identifier: DOID:0051019
Synonyms: HTX4; Visceral Heterotaxy 4, Autosomal
Parent terms: is a visceral heterotaxy
